# KE-37

Organism: Homo sapiens
Source: Harmonizome dataset COSMIC Cell Line Gene CNV Profiles
Set type: cell line
Association: gene-cell line associations by copy number variation of gene across cell lines
Measurement: copy number variation by microarray

Human T cell leukemia cell line; established from a 27-year-old man with acute lymphoblastic leukemia (ALL) in 1979. (BRENDA Tissue and Enzyme Source Ontology, BTO_0002547)

Low copy number (15):
PTEN, TRB, CDR3, KRTAP9-6, BCLAF3, TRAV20, TRD, MTRNR2L6, PRSS1, TRA, TRAC, AMY2A, AMY1A, TRDC, TARP
